Organism: Homo sapiens
Source: Enrichr library Rummagene signatures
Set type: gene sets mined from supplementary tables of open-access papers
Resource: https://rummagene.com/

Labelled up (16):
EHF, PML, CD44, GSDME, TNFAIP2, CSF1, KRAS, CCL2, FGF2, ABTB2, SPHK1, B4GALT1, NRCAM, JAG1, IL1B, NRP2

Gene list: PMC3196688-1755-8794-4-71-S3.DOC-1-angiogenesis LT Up
Study: PMC3196688
